PTBP1 (polypyrimidine tract binding protein 1) (part 5 of 5)
Homo sapiens, GTRD 20.06

Method: at least one ChIP-seq meta-cluster of the factor in the promoter, -1000 to +100 bp from the transcription start site

Bound genes, continued:
ENSG00000230438, MPHOSPH8, URAHP, ENSG00000280537, TMED8, RPLP1, C11orf91, MSI2-AS1, PLA2G12A, AC096677.2, PEG10, LINC00910, PNPLA3, SPTAN1, ENSG00000269352, PDCD2L, PAPLN, BIK, PLAG1, ADISSP, GGCTP1, PTPRCAP, ATAD3B, CXCL3, SNHG11,
ACAP2, MIR3188, MAEA, ATF5, CIRBP-AS1, VPS16, CSNK1G2, IDH3A, AC005197.1, EPS15L1, SNORD12C, FICD, SGCE, ENSG00000230641, ZNF233, SLC35C1, TBCEL, PIGP, ATF6-DT, EFCAB13, SSB, ABCA3, IL13, AC027031.2, PCDHGA8,
ACBD4, GJC3, COPG2, ENSG00000242242, MRTO4, AC018926.2, SLC8B1, MIR6165, RMRP, CNTNAP2, ENSG00000240063, PMM1, HSF1, TUBA3FP, SCUBE3, AL110115.2, MCF2L2P1, ENSG00000257252, RNU1-38P, PPFIA2, ABHD2, NCAPG, ZSCAN5A-AS1, ZBTB40, GLS2,
CCZ1B, SETD4, MIR5087, YIPF7, GORAB, SMYD3, CGREF1, LRP3, BCL2L13, LHFPL2, PAX3, PPT2, CAPG, GLDC, PARD3B, ZNF394, PARP11, ANAPC13, TEX2, SIRT2, LOC124903809, KCNK5, NIFK-AS1, PLCG1-AS1, RN7SL181P,
WEE1, TBC1D17, TRAF1, CAND1, LHCGR, ENSG00000213174, HIP1, CDC73, UCP1, FGGY, NRM, STAG3L5P, ZMYM2, ENSG00000279673, PRRC2A, EIF4G3, AC243571.2, AGFG2, DCTN6, ZNF830, WDR11-DT, MFF-DT, TAF4B, FER1L4, ATP2B1,
ENSG00000260851, MAN2C1, AC079305.3, FA2H, S100A3, ZSCAN5A, IL6ST-DT, ANKDD1B, CUL7, CD2BP2, LINC02130, NPHS1, CCS, TBC1D8, MTX1, ARHGAP27, POLM, FOSB, ARMH1, MRPS24, TCP1, ZEB1, STEAP2-AS1, RN7SKP175, AC024560.1,
VPS35, MIR4512, KCNJ10, PACS2, ACAT2, NCKIPSD, ZNF555, WFDC21P, ENSG00000242136, TMEM53, SESN2, AC004908.2, RBPMS2, SLC25A30, NDUFAF2, EFCAB6-DT, WDR77, RAB11FIP3, AL135905.1, ENSG00000272081, RHAG, KLHL28, RSPO2, PIK3R2, SNORA14B,
SHOX2, RTN2, FAM174A-DT, MT-TS1, G6PD, ENSG00000214369, PCNX1, FRAT1, CREB3, ENSG00000261606, SEC23IP, AHCY, RBM4B, TMX2-CTNND1, CLK3, MINCR, SMC1A, ELOVL6, ODC1, POLR2L, ENSG00000235663, PARK7, ATP6V1G2-DDX39B, SFN, RIC1,
TUSC3, MIR6090, ENSG00000182057, LTN1, VAT1, FAM234A, AL355803.1, ENSG00000261427, SRC, GHDC, ENSG00000245750, AC090912.1, RAVER2, ENSG00000267980, LRWD1, LUC7L, BRD1, MED15, RTP4, H3C9P, GLG1, SRP19, ACAD8, CTB-30L5.1, RNVU1-21,
CNOT4, PAM, NQO2, AC027601.3, CIRSR, VPS72, GAR1-DT, NR1H3, MCTP1, H4C16, HMGN2, ZNF79, LIMCH1, ARHGEF15, MBD1, PITPNA-AS1, MTTP, AP000769.2, ENSG00000228709, PEX13, TERLR1, GEN1, SLC7A6OS, PPP1R3D, DUBR,
THEM4, SSBP3, DSCR4, H2BC12, AP001267.2, TMEM217, SSR3, SF3B1, PSD, AP005264.1, CSF3R, AGK-DT, ZNF580, ZNF227, DOT1L, STAG1-DT, SIRPA, SBF2-AS1, ARL4D, DYNC1LI2-DT, CYP3A5, ADAP2, CEP70, ENSG00000235790, SNORA84,
ENSG00000227634, AZIN1, MDFIC, KLK10, HLTF, ZKSCAN1, LOC105274304, CDKL3, TKFC, ENSG00000242387, PVALEF, PFKFB4, ENSG00000272853, CASD1, LINC-PINT, GOLPH3, ACTN1, REC8, AC136475.5, DIS3L, AP000842.1, ENSG00000232925, ISLR2, CBX2, ENSG00000225806,
DNMT3A, RNF19B, RCC1, ENSG00000262660, CHD9, CEP63, ZNF569, UBE2D4, PPP2R5C, FLNB, RUBCN, C1orf53, ZNF230, MKRN3, NSUN5, SCFD1, DNAJB5-DT, ENSG00000258300, ZNF581, HTATIP2, RNF139-DT, ZNF277, SLC44A3, PRKG1-AS1, SLC25A34,
SAXO1, SDCBP2, MIR4736, PMEPA1, PSMC3, FRG1-DT, SLC9B1, OSGEPL1-AS1, SLC25A53, VPS26A, COMTD1, DPY19L1, NKAPP1, PYGO2, TUBA1C, GUSB, METTL14-DT, ENSG00000265028, PRPF39-DT, RTEL1-TNFRSF6B, CATSPER2P1, NOXO1, PDYN, ENSG00000268723, ENSG00000248821,
ENSG00000280717, ENSG00000283294, UBE2L3, ASL, NUP133, AK9, MRPL34, GPSM2, SELENOV, GPR161, MAN1B1, SLC25A15, ENSG00000259788, AC009086.2, HAPSTR1, SEC24A, WRAP53, COPS6, ENSG00000274760, TRAF4, FBXW2, LGR6, CLUL1, METAP1, PRR14L,
AL096869.3, CDK13, DNAJC8, ENSG00000236021, GGT7, ZNF436, PNKD, ENSG00000279257, VASN, DCLRE1B, CDCA8, LINC02613, ENSG00000176700, ZFYVE19, ENSG00000215878, COL4A2, ENSG00000278922, SNORA50C, BRF1, NPC1L1, IGLV3-21, ZCWPW1, RSU1, LINC02863, ADGRA3,
FAM32A, PNMA1, DEK, AC051619.6, TTC6, HINT3, LOC107984807, FANCA, SP7, SNIP1, IFFO1, RIPOR3, ZC3H6, KCNS1, PLCXD2, DUSP11, KHDC4, PIP5KL1, MSH5-SAPCD1, ZNF827, SNHG29, MRPL50, DVL2, CD40, CLPP,
PKD1, ZNF460, CLUH, LRP1B, LDHB, INSIG1-DT, FGFR3P6, BNIP2, COX5B, KCMF1, ARMH4, PKNOX2, LOC124905134, PDLIM2, AC010997.5, RAB20, CENPC, NCAPH, LOC124900284, HSBP1L1, KRTCAP2, ECH1, ENSG00000230595, ANKS6, NDUFA6-DT,
UFC1, B3GNT3, EVC2, MBOAT2, DEXI, UGDH, AJAP1, USF2, CCND3, MIER3, DRAP1, TAF6L, SLC38A8, ZNF106, ENSG00000280603, ECSIT, AC127522.1, FANCG, ANKRD28, FBN3, CCDC169, LIPT1, ENSG00000223473, ACOT13, ENSG00000259867,
OSM, AMMECR1L, CRADD, LASP1, ENSG00000226420, ENSG00000260927, SMIM26, PLXDC1, POLA2, HOXD10, EIF4A2, ABCC3, NPW, CCDC40, ZNF544, HSP90AA1, PRICKLE1, C5orf34, CNN3, NSMCE1, POFUT3, FAAP24, SNHG25, SH3TC1, HEXA,
RAD51AP2, RNASEH2A, ZNF16, RANBP1, CASC2, FBLL1, SEPTIN2, H3C10, BLMH, HSD17B12, ENSG00000280266, CTNND1, ZNF691, CPN2, RASSF5, HAGLR, AC073050.1, NEBL, HNRNPH3, ARPC3, ENSG00000253390, MYCN, ENSG00000278909, TEX10, ENSG00000279488,
KPNB1-DT, TAGLN2, ITGA7, VPS45, AKAP1-DT, ELMOD2, STAG1, SMO, DYNLRB1, NR2F1, ATP2C1, ZSCAN30, ANKRD37, SIN3A, PAPOLA, ENSG00000263958, SLC35D2, MMACHC, SALL2, RPL37P11, CCDC171, RN7SL399P, EFNA2, IFRD1, NLRX1,
FRS3, RAB24, NMRAL1, SNORA44, SIAH1, AP000919.4, IRF2BPL, ENSG00000260219, H2BC11, NUMA1, ENSG00000249307, FBXO44, LGALS1, ADD3, CORO1C, TRAPPC1, MIR3154, RAB43, OTUD7B, ZYX, RNY4P29, RNF141, ENSG00000151327, TPM2, ALG12,
SORL1, WHRN, AC010327.5, ELMO2, IK, NAA16, CYP4F2, PAK4, ENSG00000229766, TMEM230, AL136295.6, ZBTB18, LHX9, ZSCAN23, DNAH8, NT5DC2, MIA2, ABCC10, MYH9, ENSG00000283224, AC010761.5, CTSA, ENSG00000272869, MAP1B, HSPB6,
NRDC, AC084018.1, OSTM1, COQ9, KPNA4, ANKRD53, CCDC14, EMX2OS, PTGES2-DT, BMS1, CASP3, ACD, ENSG00000228350, U2AF2, AC026458.2, AL136304.1, ENSG00000280040, CFAP100, SMARCA4, UNC80, CEBPA-DT, CTR9, COA1, NFIB, SEMA6A,
AC107294.3, LMTK3, RAMP2, VRTN, POM121, GNE, ENSG00000173366, GABBR2, ENSG00000159216, LOC101928525, ATP9A, UBA5, MIR4674, GLCCI1, TXNL4B, ID2, IMPA1, AC091133.3, CADM1, RN7SL381P, AL021807.1, TSLIG1, NPHP1, ENPP7, AJM1,
FRAT2, COA7, PDCD6IP, FAM24B, LONP1, H2BC13, CLN8-AS1, CCT3, ENSG00000223791, NPAS3, SPAG7, AC111170.2, MHENCR, FBXL13, DOCK4, OR2L8, PELI3, SIRPB2, AZI2, TSSK6, EMILIN1, ENSG00000224680, IDNK, PARP12, H1-2,
CLN3, PEX19, NDUFB11, AMIGO2, RGS9, POMT1, LOC107984643, ID2-AS1, AC015917.2, MYO15B, TM4SF19-AS1, GFRA2, PLEKHB1, TEAD1, ASTILCS, GIGYF2, DGLUCY, MMADHC-DT, TMPO, AC073263.1, DNAJC9-AS1, ENSG00000279322, AL512604.3, DUT-AS1, GPR162,
PBX3, TMEM242, CCDC88A, AP000894.3, GTF3C1, AL392172.1, KHSRP, THADA, WSCD2, H2AC12, UTP3, CHIC2, ANKHD1, GNAQ, KCNT1, AL031848.2, FYCO1, LINC01126, WARS2, AL008635.1, SERINC4, CCDC110, TRIB1, GCLC, MTSS1,
AZIN2, SHLD2, GCNT3, UBQLN1-AS1, BRMS1L, ENSG00000268858, MDGA1, PEX39, PXK, SASH1, UTP14A, RAPGEF3, RALGAPA1P1, AC012366.1, MYD88, MT-TK, KCNQ2, ENSG00000275630, SELENON, NIFK, STK38L, PUSL1, CIMAP1B, ACAA2, NUDT1,
PTPRU, VGLL4, NRAS, LOC105369885, E4F1, ENSG00000259577, HTR5A, VOPP1, PAF1, EIF3H, SRPRA, PCNX3, SUGT1P4-STRA6LP-CCDC180, FOXF2-DT, LOC100419977, NAT14, ESPNL, NR2F2-AS1, GPR143, GATC, EPHB4, SGK1, AC089999.1, GRAMD1C, CCN5,
SLC15A3, GSTM4, DBNDD2, IFNL4P1, CD46, RBM15B, ITGB1BP1, MIR5188, ICA1L, RPP30, RSBN1L, CTDSPL, NT5DC1, ATP5F1E, ZNF585B, PLIN5, NCLN, BHLHE40, PRELID1, CTSH, TNFRSF10A-DT, AP001893.3, PUM3, MAN1B1-DT, TMEM272,
RTN4, GTPBP1, UTP25, AC093503.1, ACHE, NICOL1, DCUN1D4, ANKDD1A, BMERB1, HAUS7, FGFR2, SMG7, TAX1BP1-AS1, AC012615.4, B4GAT1-DT, ENSG00000262001, KLHL8, ACKR2, COPB2, TNNT2, C19orf44, FGF17, LOC124903931, STK10, CDKN2C,
LOC100422526, RPL27P10, FGFBP3-AS1, RPL7P17, NEIL3, SMC6, PHB1, DHPS, CTSB, R3HDM4, TSPAN9, RRN3, ENSG00000273596, UGP2, ILK, OGT, LINC01852, SCTR-AS1, ENSG00000255663, DIAPH3, TBCD, FKBP8, HACD2, ANAPC2, ENSG00000260729,
TMC8, ANKLE2, GRK5, ENSG00000220804, NUAK2, MEA1, TTK, CTSV, PPP1R26-AS1, TIMM10, RANBP9, ENSG00000272299, MTNR1A, PHYKPL, TMEM18-DT, AP000265.1, TNIK, TSKU-AS1, ENSG00000279859, ENSG00000176933, TTYH3, TAMM41, PKP3, MTRES1, LOC100130587,
IFI6, P3H3, ICAM1, AC018553.2, GDPD4, PIH1D2, OTOF, EMC4, NKILA, FAM167A, MRPS22, AQP1, NUP155, RCOR1, HERC6, RNVU1-2, SLC66A2, ANKRD17-DT, XRCC3, MORN2, ZNF608, CYP51A1, CCAR2, DNAH17, ENSG00000259350,
RPUSD3, BIRC3, RIT1, ACTN1-DT, QSOX1, NDUFV2, FDXR, NEDD8, CLDN16, MSH6, TLE1, UBFD1, PPP2CB, ZNHIT1, C8orf82, AC084809.1, CPLX2, TP53BP2, ZNF718, MIR4706, ZNRF3-AS1, CTTN, MARK4, AC254633.1, FOSL1,
MOB1B, ENSG00000223403, NPTX1, LINC02749, SOCS4, FST, ENSG00000236255, TRMT1, ACVR2B-AS1, ENSG00000256632, CNPPD1, SFXN3, KIDINS220, DCXR, CRYZL2P, FAUP4, PRKDC, AC002401.1, SYNJ1, ENSG00000235586, PIK3R3, NCKAP1L, KCNB1, ABHD6, TFAP2E-AS1,
RALGAPA2, VANGL1, GPC3, SHF, MIR4482, SYTL2, AP003419.2, HNRNPDL, COPS2, ZNF641, CHRAC1, TIMP2, ENSG00000282827, ENSG00000267185, CERT1, DAND5, FSTL3, CHRNA3, SLC38A4, FIRRM, MMP2, PPP1R13B, VWA5B2, RCC1L, RWDD3-DT,
MICOS13, CKMT2-AS1, AANAT, VAPA, SNAI3-AS1, STUB1-DT, ENSG00000276427, TENT5C-DT, EIF3A, AC110769.2, CLGN, CUL2, FADS2, DDX18, CTDP1, MIF, IL17D, ENSG00000268163, NT5C, RAI14, COMMD8, AL161756.1, SENP3, BAZ2B, RBIS,
IRF2BP2, ADCY10, ANKRD24, HECTD3, ENSG00000257531, ENSG00000273137, CANX, CCDC137, ARFRP1, B3GALNT2, SNX30-DT, HHATL, ENSG00000272994, ENSG00000261884, SYF2, LEMD2, EFCAB5, PRSS16, SNX29, CCDC28B, CASTOR1, NOTCH4, CNOT2, GSG1L, RPL6,
AC009560.1, ALLC, MOB1A, PPP2R1B, GOSR1, PLAC8, AC009407.1, C1orf167, TMEM161B, SERPINH1, ZNF333, ENSG00000272524, TMEM129, MIR3189, TEAD3, POLI, CES2, PIGL, ACTR1B, ENSG00000280239, LTAP1, SH2D3C, EIF5AP2, CHN2, TMEM263,
ENSG00000238168, ARL4C, MAFK, MIR6715A, AC132872.3, C20orf204, SH3RF2, B3GALT9, PKD2L2, TYK2, R3HCC1L, ENSG00000277583, ELOVL2, BID, KIF9, ENSG00000278013, EEF1A1P23, GAREM2, GTF2A1, STX3, SURF4, ASXL1, MED13, ERICH6-AS1, ENSG00000263884,
BBS12, ORC4, AL499627.1, RNF146, CHROMR, CFAP99, CRTC3-AS1, LPIN2, CENPV, INF2, DHFR, ENSG00000258539, CZIB-DT, PDIA3, LINC02688, ZMAT5, ENSG00000139323, ATP5F1D, UBXN6, SPAG1, KARS1, CETN3-AS1, CAMK2D, ENSG00000281348, KCNJ4,
THRAP3, SLC9A5, RNF215, CYBC1, ZNF483, PRPF6, ANKRD23, CLOCK, TBL1X, RSAD1, CKLF, TRAF3IP2-AS1, SLC60A1, PIGF, LINC01979, CATIP-AS1, IMPDH1, SMG5, TRIP12, PCSK5, AC016027.1, PROM2, ZC3H7B, GTPBP4, ENSG00000273677,
LIM2, SPATS2, PLEKHG4, ENSG00000064489, GPI, CASP9, ENSG00000279504, DPY19L3-DT, TRIO, MTERF1, ENSG00000266575, TPRN, SMG8, EEF1G, NAA30, TRIM16L, VCF1, ENSG00000245904, ENTPD7, MKRN2, RABEP2, COX4I1, IDH3B, TXNDC17, RNA5SP241,
RNA5SP155, ENSG00000244649, ANP32A, ENSG00000231102, KDM4B, MIR6089, FGD4, ANKRD36, SPAST, ETV6, PRSS8, PARPBP, PIP4K2B, FBXL3, TMEM51-AS1, BAHD1, BAIAP2-DT, EFL1, ZNF74, FAM184B, INO80B-WBP1, AP001437.1, ENSG00000262831, SPAG4, ANXA6,
SYS1, EIF3G, ESPL1, FADS1, DOP1A, RBCK1, VASP, CCND2, ADAMTS7, KCNG1, VTI1B, VPS13A-AS1, PDE4C, AP4S1, HELQ, PCOLCE, GTF2H5, LBHD1, ENSG00000235042, NTF3, TNS4, NOP16, SDF2L1, PSMB6, NCOR2,
CENPO, SLC1A2, AC067930.1, C5orf24, NPPB, FOXD3, ENSG00000164616, SPIRE2, AL645941.1, QNG1, PCNP, DAGLB, WNT7A, UQCC4, AL139287.1, ZDHHC19, AC010618.2, MGA, ENSG00000268784, SRGAP3, AMN, SCAMP3, AP3S1, TGM2, TMC4,
UQCR10, TUBG2, CYB5R5, STX18, RHOBTB2, GOSR2, AC012358.3, C1orf105, PHLPP1, AC005332.4, UBR3, AL360181.2, TEDC1, STN1, VTN, SNORD46, CDK5RAP1, DENND2A, PPP1R3E, TGM1, AC138028.4, CCDC194, SIPA1, ENSG00000269580, PPP2R5E,
RTKN, NKAIN1, ALDH9A1, CDK12, TXNDC15, PRMT5-DT, MIR4505, MRPS30, PARP1, ALDH1L1, UBL7-DT, SCAF4, RNU4ATAC18P, ENSG00000253549, MXI1, MBD5, TMEM54, ARID4B, AIDA, PAX9, TMEM263-DT, STX1A, ZNF260, AC091271.1, ATP6AP1,
CEP290, RBPJL, NFATC2, TMC5-AS1, EFNB3, ZNF518A, ENSG00000273084, ZNF524, C10orf95-AS1, LDB2, ARL6IP1, MFN2, SEPTIN7, LLGL1, SHTN1, ICAM4-AS1, ABHD12, NOG, RN7SL825P, TTC33, STK11IP, TADA1, TSG101, ENSG00000251583, AP000640.1,
RGL4, ENSG00000111850, AC051619.8, TUFMP1, CGRRF1, ENSG00000248409, KAT6B, SCARNA17, PNPLA7, CCN1, TVP23B, ATP2C2, MRPL53P1, LRRC8D, VIL1, VIPR1, FHIP2B, NDUFS3, EI24, YAE1-DT, ENSG00000272192, GREB1, LNCOC1, ALKBH1, ENSG00000163156,
MIR142HG, RNF40, ZFYVE26, ATP11C, KIFAP3, SH3BGRL2, ABCF3, SCRT1, WDR73, ZFP62, SIRAL2, SYBU, FSIP2, PDE2A-AS1, CHKA, NFKB2, STRBP, CAGE1, NFATC2IP, MIR6781, ENSG00000272446, NEK3, RAB4A-AS1, SOCS5, TKT,
ALG5, MCL1, CRYBG2, KLHL20, CDH15, DHRS2, ENSG00000260101, HEMGN, USB1, SLC35F5, RIC8B, ENSG00000225979, AL592071.1, PLCD1, CARD10, MIR3678, HEXA-AS1, CEP135, TMEM161A, HINFP, APPL1, LOC102724511, SMARCAD1-DT, RAD23B, UMPS,
EPM2AIP1, C1QTNF6, GYPB, HLA-K, TMEM181, BIN1, EIF5A, ENSG00000277119, PLEKHJ1, SPRED3, ENSG00000267764, IGF2BP2, APOL2, TBC1D10B, MALT1-AS1, TTBK2, EYA3, MTIF2, FBXL17, ENSG00000276229, ENSG00000275875, CORT, AC008655.1, SNORD61, AL031432.3,
ABTB2, SH2B2, ZFP36L2, PRPH, KLRG1, MIR6722, TMED2, AQR, NAE1, DNMT3B, AC145207.2, CKMT2, SPEN, ENSG00000260170, AC133550.3, AC106739.1, IBA57-DT, ZNF583, HTR3E, DGKG, SCARB2, ANO3, ADGRL2, BBS2, LACTB2,
RCAN1, GABPB1, SMPD2, L2HGDH, AC120024.1, COTL1, CALU, SMASR, CMTM3, DIABLO, PRAM1, CCDC170, FLNC-AS1, BOP1, TCF7L1-IT1, MRPL54, GUSBP1, LINC02900, LINC02953, CDH22, SLC12A4, HUNK, CCNL1, FOXQ1, FCER2,
DNAI7, ENSG00000259755, WDR12, ZBTB43, ENSG00000174840, TOP2A, LBP, ZFAND2A, LINC01770, NUDCD1, THYN1, MAPK6, FOXL2NB, MMEL1, SWI5, PGAM5, ENSG00000279713, AC026803.2, ZNF148, ASPSCR1, SVIL, KHNYN, ELAVL3, C6orf120, KLC1,
KMT2A, SPEF2, MIR6515, AL627443.1, ENSG00000226900, LINC00570, SGSH, NXPH3, TRAV3, NFU1, RAB30-DT, DGCR6L, HIPK1-AS1, SEC14L5, ENSG00000270024, BAMBI, ZMYND12, KIF16B, ENSG00000278144, TRIT1, SLC23A1, ENSG00000237126, ENSG00000215452, UNC5B, TBC1D23,
RDH13, NFKBIA, XYLB, LOC124905170, FAM222B, AL354707.1, CHRD, JMJD1C, TAOK1, AC022364.1, RIOK1, RSF1, CCDC148, TSACC, DAB2, RNF181, ZNF507, GPR3, ACADL, ZNF891, ENSG00000230658, MAP4, LINC00933, BTBD9, EPRS1,
GNA13, DDX46, RNASEK, PAWR, ZNF688, ACSL3, LRRK1, CYRIB, HLTF-AS1, CALML4, UBAP2L, PTGR1, TPI1P2, C16orf89, AFF1, WDFY3, LOC124904154, KAT2B, SETD2, LYRM9, PSMA4, EGFL7, ACY3, RSL24D1, ENSG00000269139,
DHDDS, ENSG00000282995, GPN3, PHKG2, ENSG00000248050, ENSG00000280893, HOXD8, ENSG00000242162, VPS33A, ZBTB24, CEBPB-AS1, ARL14EP, AXL, MIR200B, AL158835.2, LATS2, RALGAPA1, ATIC, DDIT4, ZNF410, NUDT9, IGF2BP1, TBX6, LINC02614, CACUL1,
TTC21B, PCNX4-DT, MPP3, ENSG00000249209, MIOX, COCH, RUSC1-AS1, TMEM33, ENSG00000233246, ENSG00000214796, ANKFN1, TBX4, NELFE, GSTM2, COG8, KCTD21-AS1, ILF3, SDC3, CAV2-DT, HSPG2, FZD9, ENSG00000261595, PRDM16, EXT2, ENSG00000283299,
MBTPS2, ZSCAN26, GCGR, BSDC1, NOPCHAP1, TMEM163, AC097372.1, AGGF1P7, AL139412.1, SRRM5, SULT2B1, RPP25L, PABPC1, DIRC3, PLEKHH2, DAXX, DVL1, USP12, SNHG32, PMS2, EXOSC9, HSPA6, TRAJ49, SERAC1, MCM8-AS1,
ACTR6, LINC03143, RBBP9, SATB2, RRP12, GLCE, ENSG00000261553, ENSG00000244153, HK2, NOL7, ENSG00000225398, PBLD, S100A9, B4GALT1-AS1, SRSF7, SCRIB, ENSG00000251435, RAD17, MIR1538, PEF1, TRDMT1, PPP1R7, XPO5, FAM171B, GDA,
SLC6A4, RNF144B, RNF11, ENSG00000246575, ENSG00000278045, NFYB, AC005944.1, DDX51, ENSG00000225226, YAP1-DT, APAF1, RIMKLA, DDX19A, VDAC3, UTP23, SERTAD1, ERICH6, GJB1, SPATA2L, PRSS22, SNORA48, AC005339.1, TMEM126B, ENSG00000231304, ENSG00000245552,
SLC25A40, SYCP2, TXN, RHBDD3, AREG, DNAJC17, C9orf85, ANO8, POU2AF1, CSF1, HTT-AS, ATP6V0B, NUDT17, CYP4V2, PTPA, ENSG00000232912, PGBD2, ZNF790, CLCN2, ZNF414, PLXND1, THBS3-AS1, CBX6, HMGN1, STIM1,
AC008750.4, PARD3, ATP6V1G2, CDC25C, ABCB4, MIR3651, CREBZF, COIL, FUBP3, HNF4G, ENSG00000264970, AL031428.1, CARD9, ENSG00000279161, RMND5B, ATP5PB, TMPPE, RN7SL684P, KRTAP5-AS1, RPS28P5, PPARA, SHOC2, ABCA2, TM9SF4, ENSG00000237301,
INKA2, CRTAP, ENSG00000247699, SLC39A1, ZNF843, AL353593.1, HDAC4, MIR2278, EAF1, ENSG00000279569, MIR4659B, ST7-AS1, ZMYND11, HAUS3, PRDX4, SWT1, PNPLA6, ENSG00000271888, PTP4A1, ENSG00000260404, DHRS1, KLHL24, GLB1, ENSG00000215790, ARV1,
ZNF681, ENSG00000187172, ELOA, EXOC1L, GASK1B, NDUFS2, ENSG00000225138, TFAP2A, DGAT1, DSCR8, MIF4GD, VSTM2L, LOC124900399, HMBS, PANO1, LINC02610, ADAM29, HS1BP3-IT1, PTGES3L-AARSD1, SEC61A1, SHARPIN, ZNF584, P4HB, LAMP3, OTOG,
ZNF76, RUFY1, GNAI3, CPT1A, ENSG00000277460, NECAB2, SLC25A14, ORAI2, TPTE, SLC38A2-AS1, LOXL3, ZFP90, DDX55, IPO4, SPTB, ANGPTL8, SOX9, RB1-DT, AC068580.1, ZBED11, TPM3, SEMA4B, ESYT1, VHL, MRPS31P5,
IRGQ, SPIN3, TBK1, ENSG00000259371, TLE3, MGAT5, TBC1D8-AS1, ENSG00000273571, CFAP161, BACC1, MED20, CEP95, AC087239.1, INPP1, ENSG00000225169, C15orf40, LOC101929408, POLR3G, TMEM14A, TMEM44, DKK1, MAST3, AC119427.1, LYRM1, FABP5,
PRIMA1, SHANK2, ENSG00000213904, COMMD4, MIR5091, TOMM6, TFCP2, ETNK1, PTOV1, DLL4, ZNF200, SLC67A1, ZNF25, HOXB5, MRM1, IGLV4-3, INAFM2, WDCP, UBQLN1, RNF225, GPR108, MIR4728, ABHD4, MRPL10, NCAPH2,
ACTR3, LOC100131496, PIGA, RN7SL1, NFIA, POLR2D, ZNF573, STPG3-AS1, RABGGTA, C6orf52, ENSG00000253395, AC145285.6, INO80E, PKIG, CCDC88B, CREBRF, RPLP0, RPS6KA2, EMX2, ENSG00000215154, ENSG00000273734, CTNNA2, DNAAF3, ZHX3, PHYHIP,
RNU7-27P, FMO5, STUB1, SPECC1, ABCC12, TTC23L-AS1, FASTKD2, SEPTIN7-DT, LOC105372988, AD000671.3, CAPN13, LINC02762, TMEM131L, ENSG00000258665, ENSG00000229473, COQ7, RNF32-DT, RCHY1, JPX, ENSG00000262962, HNRNPUL2, ARHGAP12, ENSG00000260282, EIF4E2, ZNF639,
LINC02352, HECTD1, GDNF, SSX2IP, ACTR2, PRM1, ZNF784, ZMYND10, LST1, RAP1GAP, MATCAP1, EPS15, POLR3E, ATMIN, ZFAND2B, NDUFB8, CRLF3, TYW3, ACOX1, TRIP10, AC010997.2, EFTUD2, MIR4729, PTPRA, GSTO2,
CTSD, DEF6, LARS1, SMAP2, CPD, PHACTR2, AGGF1, MBD4, PRAG1, PSMD2, DOK6, PSMD7-DT, DAAM1, ZFAND4, TPM4, NDUFA13, ZBTB12, C1orf35, DCP1B, CYP1A1, LINC01134, IL5RA, ENSG00000227508, ENSG00000223734, FLJ38576,
SIX5, LOC124906712, ALG13, FOXJ3, M6PR, VIM, ENSG00000250061, LRRC14, MAK, XKR4-AS1, ARHGEF26-AS1, CCNK, DAD1, MIX23, ENO2, THTPA, ADCY9, PSKH1, AL136131.3, LOC105371062, ZNF888, CUL9, TMLHE, C1orf220, LIMK2,
RBM34, ENSG00000260342, LINC00964, WDR82, PCED1A, ZBTB11, ENSG00000279824, ENSG00000255292, HERC1, SNRNP27, MAPKAPK5, TMTC4, SOX13, VAMP3, SAMD11, GTF2B, CFAP54, SLC7A5P1, SMG6, MIR4716, SNTB2, OGFOD2, UBE2Q2, MIR4999, AKT3,
HM13-AS1, RRM1, GOLIM4, EXOSC4, BICC1, VPS37D, HSD17B14, TAGLN, ETV3, SUMO2, AC007993.2, WASL, TRAPPC8, NFKBIL1, TSNAX, AMOTL2, GAS2L1, RNVU1-28, RNU7-1, ARHGAP9, UQCRC2, ENSG00000269565, ANLN, TGFBR1, COL9A2,
TRAPPC6A, CPB2-AS1, ENSG00000257303, GLI4, SH3TC2, CNPY1, TMEM258, VASH2, KIF5B, ZNF593OS, ENSG00000217801, GNB5, ARMC10, TEX30, ZNF516, DRG2, MFSD12, YY1, TNS2, HPCA, WASL-DT, YTHDC1, RHOBTB2-AS1, IMMP2L, AHCTF1,
ADNP, SAP25, ENSG00000259251, CDK10, RAP1B, MAPKAPK5-AS1, AC009779.5, PRKRIP1, UPRT, EEF1D, TPD52L1, ADIPOR1, SNORA52, ENSG00000257327, GDPD5, MVB12A, STRADB, NPHP3-AS1, SLC5A4-AS1, SOX5, ATG4B, HIC1, CYP2R1, LINC01524, ENSG00000244627,
CPPED1, AC135782.2, SNAP23, LINC00494, FIZ1, ZNF84-DT, EIF3M, RGL2, C1orf167-AS1, CCNI, ENSG00000236146, NUP58, PPP2R3C, ENSG00000225234, CARD8-AS1, THOC1, ENSG00000230104, P3H4, RN7SL663P, KIF3C, SNX18, KATNIP, STOM, SRCIN1, TRADD,
FAM117B, ENSG00000188223, AC026191.1, KLHDC8B, JUNB, DHX33, KANSL1-AS1, ENSG00000267265, RNVU1-6, SRSF6, STK3, MKLN1-AS, UHMK1, SLC29A3, WDR91, COLGALT1, ATP2A1-AS1, GPR137, DISC1, DOCK6, CLCN3, ARHGEF37, CHD1L, CRPPA-AS1, FADS3,
GGA2, TRNT1, UNC93A, SWSAP1, ENSG00000261071, TIMMDC1, LOC105371083, AC013394.1, CPNE8, FANCD2, PACS1, SLC22A7, PMS1, VPS51, AC022098.2, SARDH, MRPS33, ZNF165, ZNF713, HBS1L, CACNG5, ATF7-NPFF, PDCD2, RILPL1, SEC31A,
PANK1, RMP24, H2BC27P, TCFL5, ENSG00000227775, CDADC1, RMDN2, PRR5L, AC069120.1, ENSG00000238164, LRRC37B, PIM1, ZFTRAF1, RBM25, ENSG00000235786, VESTAR, CHMP4A, NUCLEOLIN, SNORA67, PLXNB2, DUSP19, AC018766.1, TTC4, ATL3, GPC1,
LONRF1, ADCK5, SYNPO2L, NTAQ1, USH1G, MICU2, ZNF780A, LPGAT1-AS1, ENSG00000259215, TFAP2C, MYBL2, METTL1, FBXO45, LINC02210, KDELR2, RANGRF, SLC67A2, MRPS18B, SMARCD3, AL162412.1, MPDZ, AK1, AC012157.2, LSM11, TCF19,
RFC2, RALGPS1, ENSG00000236527, EPB41L2, H1-6, ENSG00000240790, PMPCA, ENSG00000267750, GRK6, RUSC2, PTPN23-DT, ASAP2, KIF19, AC008738.5, ZNF600, CORO6, CISD2, NPC2, RPAP2, PSMB2, RNF157, DICER1-AS1, LAMC3, C6orf132, LSM1,
ADAD2-AS1, KMT2D, MARK2, PGAP4, ENSG00000272146, LINC01101, PPP2R2C, SNX11, DUS3L, PRKCQ-AS1, ENSG00000279243, DUSP23, ENSG00000267472, MPZL1, CHCHD5, HID1-AS1, PDIA6, AC109322.1, STPG1, SF3B3, AKAP11, CNTNAP5, RPS3A, ENSG00000260608, POFUT4,
ZNF397, ZNF44, C11orf52, EIF4E1B, ENSG00000268266, CARD19, PUM2, TMPRSS9, FGFR1, AC008147.1, AC002470.1, DCXR-DT, MIR4531, PIGX, AP000547.3, ENSG00000248101, AL137856.1, LMAN1L, DCTN4, IL33R, CFAP44, EEF1E1, YBEY, MYL12A, SCNN1D,
ENSG00000248996, VLDLR, SMYD4, AC006213.2, TBC1D13, NUDT16-DT, INTS11, SNU13, ESPN, TLCD2, ENSG00000124224, SFTPC, TYSND1, ABCD3, GFOD1, RAP1GDS1, IFITM5, AC008572.1, PRELID3A, MEX3D, PPM1G, AC098934.4, DARS1-AS1, MT-ATP8, TIGD2,
TMEM147-AS1, HLF, AL353771.1, POP1, BBS9, SDHAP1, ENSG00000279473, CENPU, SLC12A3, HSPA4L, CIP2A, MAP2K3, ENSG00000267334, ZEB2, CTRB1, RHOT1P1, LDLRAD2, LNC-LBCS, NGEF, EIF4EBP2, GRIP2, DNAJC2, NECTIN3, TRA2B, SQOR,
MAIP1, ENSG00000206145, HOXD3, ANXA2R, PPIB, MIR191, ENSG00000279491, ATP2A1, PLTP, UBAP2, MIR7974, ALDH1B1, H6PD, LOC124902629, ING4, MAFG, MT-TC, ENSG00000273674, EPHA5, SPART, TGIF1, ZBBX, NR1I3, GALC, EIF2S1,
Z93930.2, CD58, WDR74, LOC107985122, LOC105370532, SMG7-AS1, STXBP3, LBR, SH2B3, CTBP2, TMEM131, ENSG00000278330, RBM8A, PFDN1, OSGEP, TBKBP1, AMER3, SLC25A16, GIPC1, G3BP2, GGA1, TTPAL, FAM151B, LOC100420800, AASDHPPT,
YPEL2, SRRM2, POR, ENSG00000213362, MYO5B, FAS, NADK, PAQR4, GSTP1, LIMD2, HASPIN, H2AC11, NOL4, SNAI3, KAT6A, ENSG00000265313, EGR2, OXA1L-DT, AC128709.1, ZNF215, XRCC2, IGFBPL1, FYRD1, TMEM256, UCHL3,
ENSG00000271959, ENSG00000280161, ENSG00000227398, PRIM1, TFRC, AC010735.2, PTOV1-AS1, ZNF778, RUFY2, NCBP1, MYCBP2-AS1, TYW1, PTPMT1, AC087276.2, AL139130.1, AC006065.4, CD81, FBXO34, RPL17-C18orf32, SH3BP2, RAB6A, CRB2, CYB561, ENSG00000203804, ZNF121,
TUBE1, PHOSPHO2, B4GALT1, ENSG00000184220, NUDCD3, DEPDC5, FBRS, TMEM255B, RNF217, ADAT3, SLC12A5-AS1, ENSG00000256966, CSTF3, GLB1L, AOPEP, TMEM223, LOC101928053, ACADVL, LOC107987014, AGAP2, SLC20A2, GRTP1-AS1, NUCB2, HPN, NDUFB10,
LOC124901165, AC021016.3, ACAP3, AL138767.1, SUPT5H, NFYA, AADAT, CNOT12, POM121C, GSK3B, HNRNPR, ACTL6B, ZBTB14, TIMM13, CA5A, RPL4, NEDD8-MDP1, HPS5, HDGFL2, GCH1, CPSF1, TYR, SGPP1, MRPL28, MOV10,
BBOF1, AC010319.3, PPP1R16B, HERC5, KCTD10, AC018552.2, SNHG7, ATP8B1-AS1, U47924.2, AP000892.1, EOGT, BAIAP2L1, KRT17, KPTN, LOC115308161, CREB5, CAPN10-DT, STK17B, NDUFA5, PPP2CA, TSN, LINC02569, TMEM38A, GPR137B, CDH4,
TBC1D15, ZNF684, STRN, IL27RA, GABARAP, DCDC1, CTDNEP1, ITPKA, RSRP1, PDCD11, DNAJC5G, ENSG00000272801, TNPO1, AC084864.1, SLC45A4, DDN-AS1, ETFRF1P1, NOCT, BLOC1S2, MYLIP, TNFRSF8, DNAJC16, PDIK1L, DARS1, CHGB,
CTNNB1, ARF5, ITGA2B, RAET1K, ENSG00000253882, DLGAP4, PPAT, CLPX, DAO, MAP4K3, SLC22A2, TP53I3, LOC101927572, PLXDC2, KIF20A, ADAMTSL2, WWC2, SNHG17, AL512380.2, MTHFR, LRP2BP, EIF2D, CAMSAP1, NEU3, ACLY,
ENSG00000279368, ENSG00000174403, NRDE2, CSTB, ENSG00000258186, TJP2, LPP, B4GALT4, SPESP1, GATA3-AS1, P2RX4, VARS2, HNRNPU, PRR22, SEC24B-AS1, KAZN, C17orf58, SLC6A14, AIRIM, RANBP3, AGPAT5, EIF4H, RASSF1, ZBTB25, TSSC4,
HCG9, ZNF34, DLX1, H2AZ2-DT, AC093152.1, SC5D, MTR, NFXL1, ENSG00000271380, ENSG00000257545, HNRNPC, SLC12A6, HPCAL1, SLEAR, CCSER2, ENSG00000249738, DNLZ, MATN1, AC084082.1, MED1, GNPDA2, DDX47, TNFRSF12A, ENSG00000226386, HEYL,
ZNF182, PRXL2B, PAN2, FEN1, FAM111A-DT, PMF1, ARL2BP, KRABD2, TTC36-AS1, AC073263.2, AC007686.3, RPL17, CERS6, ENSG00000257489, POLR2K, DPYSL2, PELO-AS1, LINC01635, ENSG00000273249, ENSG00000262583, EIF2AK3, ENSG00000227946, ISCA1, TXNDC9, MORN4,
SEPTIN9-DT, PSME3, TRPV3, RN7SL546P, KLF10, AC011815.1, AC126773.6, AC090844.2, AC067750.1, DPH1, TMEM25, TMBIM1, AC087222.1, ADGB-DT, MBTPS1, FNDC4, GJC2, ENSG00000230043, FBXO2, ENSG00000250519, SLC25A51, EPHA1, SRSF5, LDAF1, TAFA5,
TAF7, SLC41A3, LDHA, TRMT6, MYC, KALRN, CHKB-CPT1B, MYH14, POLR3H, PRCC, TPGS2, TNFSF12-TNFSF13, H2AC20, LOC100507250, ENSG00000279827, GTF2IP12, BRPF1, ARL8B
